female reproductive system disease
Homo sapiens, Harmonizome dataset DISEASES Experimental Gene-Disease Association Evidence Scores

A reproductive system disease that impairs the ability to reproduce and is located in the uterus, vagina, cervix, ovaries or fallopian tubes. (Human Disease Ontology, DOID_229)

Set type: disease
Association: gene-disease associations by integrating evidence from experimental studies
Measurement: genetic association by data aggregation from genome-wide association and other genetic association studies

Genes (16):
- NFE2L3 (NFE2 like bZIP transcription factor 3)
- GREB1 (growth regulating estrogen receptor binding 1)
- CDC42 (cell division cycle 42)
- ETAA1 (ETAA1 activator of ATR kinase)
- PABPC1 (poly(A) binding protein cytoplasmic 1)
- DEFA1B (defensin alpha 1B)
- LINC00619 (long independently transcribed non-coding RNA 619)
- IL33 (interleukin 33)
- OR1G1 (olfactory receptor family 1 subfamily G member 1)
- PDE1C (phosphodiesterase 1C)
- VEZT (vezatin, adherens junctions transmembrane protein)
- WNT4 (Wnt family member 4)
- MOAP1 (modulator of apoptosis 1)
- IL1A (interleukin 1 alpha)
- SORCS1 (sortilin related VPS10 domain containing receptor 1)
- KSR2 (kinase suppressor of ras 2)
